# endometrium

Organism: Homo sapiens
Source: Harmonizome dataset HPA Tissue Protein Expression Profiles
Set type: tissue
Association: protein-tissue associations by differential expression of protein across tissues
Measurement: protein expression by immunohistochemistry

The mucous membrane lining the uterus. (BRENDA Tissue and Enzyme Source Ontology, BTO_0001422)

High expression (81):
TGFBI, SFRP4, SPDYE4, TCF4, COX8C, S100A13, TRH, KIAA1210, PTK7, ESR1, SYNC, IFITM1, PGRMC1, P4HA2, PGR, MDK, EPB41L2, P3H4, PLOD3, WT1, FBLN1, GRAMD1C, RCN1, ZDHHC6, RGS19,
COL5A1, LIMK2, HIP1, DCN, CMBL, ZDHHC17, FOXO3, GSN, NDUFAF7, HOXA11, FBN1, AFM, WWTR1, CRIP3, KCNE3, NOG, SLC24A3, TLR7, ARNT, CREBBP, ACER1, MS4A10, ADAMTSL5, DBN1, TPD52L2,
CCDC14, DOC2B, CALU, ZNF70, PLEKHA5, CYTH2, AGPAT5, EFCC1, ADGRG5, LYPD2, ZSCAN12, SERPINF1, LRRIQ4, VCAN, HNMT, SIRAL2, ZSWIM2, LOC101060817, MEIS1, NADK, LSM6, COL8A1, GBGT1, UTP14A, PPM1K,
NUP188, WDR47, LOC101926921, TWSG1, RYK, FLNA

Low expression (1906):
MEAK7, ATP13A2, GLT1D1, HIPK2, DNAJC28, PLXNB2, HYCC2, RRAGC, PLCE1, LDB2, ATP8B1, RTP3, ADGRL3, CFAP36, MPZL3, H1-8, RNF207, EXOC6, JAG2, ZNF226, TFIP11, RAB3GAP1, SMC3, OSTF1, KIAA0408,
GCLM, AXIN1, MED21, SLC22A25, POMP, CRABP1, TBK1, ERCC3, ZFR, CNTD1, ORC1, TRIM56, EFNA4, BORCS5, CCDC59, ZSCAN9, ZNF75D, PLK1, ATP6V1F, RALGPS2, NOPCHAP1, R3HCC1L, PHLDB3, PNMA6A, TLK1,
DGCR8, CNKSR1, ANKAR, TCEA3, KIF4A, DNAAF1, ZNF677, SNRPD1, OPA3, IL6ST, CPSF3, FGFR1OP2, PSMC3, TOGARAM2, GHDC, FOXN1, GRM4, AADAT, PLD3, NCK2, EVC2, NEBL, PASK, C11orf65, RHBDL1,
PTGES2, PDE12, RPTOR, SDHAF2, NEK1, BRCA2, AURKAIP1, CCNE1, SRP68, STAMBP, ITPR2, RBM15, TRAM1, DCAF8L1, PSMD7, ASTL, RPS6KA4, ZNF263, SKI, TTLL13, BABAM2, DTX3L, LYSMD4, HSPA14, ADGRG3,
LSM11, EP400, EFR3A, ZNF445, CNNM3, ABCA7, CACNB4, ATAD1, GSTCD, RNF111, AXDND1, DHX38, PTH1R, PPP2CB, STARD6, BCLAF3, NR4A2, PTPRT, CEP76, USP48, KAT5, SNAP29, BTRC, ACOXL, MIR6859-2,
CKAP5, DHH, GFOD2, DDIAS, YTHDC1, SPACA9, PRODH, LOC101927144, LIN28A, ZNF646, MAF, ZFYVE19, MYLK4, GRPEL2, INAVA, KIAA0586, NAA80, CNR1, ZNF805, CALCRL, ZNF160, TMEM266, UBLCP1, ATG101, MYC,
KCTD10, DLGAP1, MPEG1, PRXL2C, FASTKD5, MTA3, NR2F1, ZNF660, COG3, RHPN1, ATP2C1, PEX5, DALRD3, RRP36, ADCY2, GFER, PHIP, NEK8, TTC39A, CDK18, TEDC1, TOR1AIP1, OR8U3, PIK3CD-AS1, F7,
CCIN, RIPK1, USP50, FUBP3, PMVK, PDE1C, FAM209A, DUSP1, BTN2A1, RPUSD1, RASGEF1C, SBDS, TIAM2, ZNF777, BDNF, RGMA, LDAH, ORAI3, SLC22A23, MCPH1, SIGLEC8, C21orf91, LOC102723650, HSPD1, MED12L,
EMP2, INTS4, LATS2, STARD3, NDUFA8, AKAP11, IBA57-DT, GFM1, LOC102723962, PDZRN4, RNF125, FSD2, EDEM3, EPHA2, FAR1, HIPK3, AFF4, FXYD2, ALX1, CFAP251, PATZ1, FSAF1, TMX4, ZNF804B, BAALC,
MMUT, MAST3, KCNJ15, IMMP2L, TRIP4, SPAG9, SPIC, RGS5, UCP3, THRAP3, AP1G2, MAST2, UBR1, UBASH3B, PLXND1, DDX47, HPDL, BAG5, XKRX, IFT74, CISD2, RNH1, RAB28, HECTD2, EGR3,
SIM2, MMP26, COL6A6, EYA4, FBXO7, FOXD3, RHOT2, NRDE2, ADAM7, DIRAS2, ASPM, ATF4, CBX6, UFM1, STK17A, TAFAZZIN, KPNA4, HAUS6, MOSPD3, BTBD1, SCN2B, NEUROG2, ARCN1, AHCTF1, ZBTB7A,
FBXW10B, RSRC2, AVEN, ACTN2, PLCB2, GBE1, CUL1, PDXK, SCN4B, FAM221A, SAE1, PTGES2-DT, XTBD1, ERG28, TDRD9, CUTC, DNAJC13, ESYT1, SNX31, NDUFA9, YIPF4, SLC33A1, SHFL, UTP6, GMCL1,
IL1RAPL1, KAT2B, MBD3, OGG1, CATSPER2, NCR3LG1, CENPE, EID1, ZW10, ACAT1, ICE2, LOC102723788, ZMYND8, TOX4, ELMOD1, SMPD2, MARCHF4, IDH3A, ABCA1, NARS2, KIFC2, DMXL1, URB1, GADL1, KLRB1,
LRRFIP2, KDM3B, MRTFA, NDUFA13, PDSS1, ZNRF3, FIG4, U2AF1, SUGCT, LZTS1, NFAM1, FABP12, RETREG3, SCO1, RP9, GLRX5, FAM153A, FAM153B, CEBPG, RBM39, THOC1, CLDN12, PRPSAP2, TMEM208, TMEM223,
BST2, SDC3, P2RY1, NOX4, ZMAT2, CMTR1, LIPT2, NDRG4, POLR2D, MAPK8IP1, MAP3K11, STYXL1, FCHO1, NEURL2, FKBP9, ALKBH1, GTPBP10, CDCA5, PXYLP1, WDFY1, HAGH, NPHP3, RPP25, RAB2A, TMEM41B,
IMPA1, TLX3, REPIN1, DDX53, ZNF426, CACNA2D4, PCIF1, EXOC7, MCM9, COQ6, FAM20B, ABI1, MAFG, DCP1B, DNAJC4, MLLT1, KIF5A, ICOSLG, CHODL, DRC7, CALY, TMEM156, SAXO6, IFNLR1, TPRX1,
FSBP, OLIG3, ENY2, NTAQ1, MGAT3, SMIM7, KRR1, PPP1R3C, PRKACB, CCDC166, MINDY3, PARP4, CYB5D1, ZGLP1, DSN1, GNAT2, ZP2, HTR3B, MAN2A2, MAPKAP1, OSBP2, BRPF1, KIAA0753, TUBB2A, MAP7D2,
RGS14, SPIRE1, ARHGAP15, DKK1, LYSMD2, ATF7IP2, GIMAP6, TEP1, RSPRY1, PRR25, ASCC1, ZNF318, MAN2C1, WDR87, ZC3H8, EGR1, SDC4, CNOT1, RNF44, NAPG, LINC03042, AFF3, MTNAP1, DDB1, C4BPB,
CALHM1, ADGRG1, CBLL1, MOCS1, IPCEF1, ASAP1, CDK5RAP3, CRCP, FMN1, ZNF213, CLASRP, QRICH1, GLMN, ABHD6, RGCC, KCNJ12, CDKN2D, GLT6D1, FAM187B, DDX18, CCNP, PGPEP1, TSEN54, SIK1, TERB2,
FEZ1, CCN1, APOL5, PJA1, SRRM4, TCTN1, TMEM50B, BACH2, OTUD7A, MAP3K10, LRRC66, CFAP161, CX3CL1, DIS3, MYO18A, DGKQ, WBP4, SNX14, PRICKLE4, NSMF, AHSA2P, NAT1, IK, RAB31, ZNF133,
GEN1, SPIDR, COQ9, RASEF, GLT8D2, ACTR5, RLIM, LTA4H, GCN1, RRP8, LOC102723452, CMAS, FCHSD1, ERCC2, PTGER4, LRRC18, ABCA10, ZNF250, DMRTA1, COPS9, QNG1, INSR, NUBP1, ZNF471, CRX,
ASS1, CNOT8, CYFIP2, ZNF266, MRPS35, FOSB, RRP15, SRPRB, TAPBPL, ZNF76, APOL6, ARMC1, ASTE1, BLNK, POP4, GABRB1, PON1, KCNJ13, ZNF417, ZNF696, RFX7, SESN2, RSKR, SBNO2, ZNF71,
DMAC1, CALHM6, ZNF891, ANKRD27, RNF128, RNF11, PIK3C2A, CSRNP2, SLC38A4, USP16, FOXQ1, CARMIL2, DLD, IFNGR2, GTF3C1, PRSS36, WHR1, SLC25A11, DOP1A, VSTM2A, DHRS1, PNPLA5, C1orf162, PLEKHD1, KIF20B,
MTF1, TPCN1, PKIB, TNXB, ARHGEF12, STXBP5, SLX4IP, FASTK, RB1, SNRPD2, TMEM39A, ELOVL6, UBR3, BUB3, TRIM22, RIN2, POLE2, ASPSCR1, FAM89B, KLHL6, BCAS4, PIP5K1A, TMC8, CMC1, SNX10,
SECISBP2, TBCEL, OXCT1, ZNF366, ADAMTS18, TBPL2, PNPLA8, ZNF548, FOXRED2, SPATS2L, GABRA2, MYO1E, FEM1B, LRRC8D, KLHL35, RSBN1L, SMPD3, TUSC1, GCNT1, DMP1, APAF1, SPG21, CYP4Z1, LSM8, RPS10,
SETBP1, PWWP2A, DIRAS1, CLEC2D, DDX41, PLBD2, THRSP, IFI6, ARL11, NOL7, TRAF3IP3, DENND11, WDR91, RBFA, ZNF532, PKD1L1, SOWAHB, SOD2, CYB5R5, RBMX2, ADAMTS10, LRRC69, AHDC1, SP100, TNIK,
TRIM60, ARHGEF28, PLEKHJ1, RNF114, DTWD1, PDCD1LG2, MAU2, HOXC5, ARPIN, ZBTB26, KATNA1, IFT38, BIVM-ERCC5, ZDBF2, ZNF582, CAPN6, WDR12, PPP3CB, HASPIN, GUCA1B, GPR22, ALKBH2, KRTAP8-1, SIK2, JADE1,
NDST1, GNE, CFAP96, CDC27, DNAJC7, SEC16B, ASIC2, SLC46A3, RPL4, CCDC102B, TCL1B, GDNF, XYLB, FN3K, C2orf66, SECTM1, DNASE1L3, RPGRIP1L, SELENON, MSRB1, AIMP2, PHF11, SHISA5, DNAH7, GPBP1L1,
KIFBP, CHST8, ZC3H11D, ARL16, MORC2, RPAIN, USP37, PRPF3, NR3C1, CASP9, ZNF565, ESR2, CRADD, TMPRSS7, MXD1, GDAP2, SFSWAP, EFCAB3, LRRC73, ZFAND2A, GJA9, FAM111A, PINX1, NEK7, FHL5,
SCN1A, RCAN1, MIB2, MORN1, PKD2L2, FAM24A, FAM24B, PTK2, FRMD4A, EAF2, TSSC4, RSL24D1, SLIT2, NAPEPLD, CASP2, DAD1, CALML3, PPARD, FAM131A, MRPS23, ALKBH5, DDX27, FZD4, RITA1, CYP2R1,
INHBA, ADA, FIP1L1, GPR174, SPRY1, ANP32A, BNIP3, ARHGAP42, ASPA, MARF1, EPB41L4B, DEPDC1B, LOC286189, POLR2G, RUBCNL, FLRT3, HUNK, LAMA4, SCP2D1-AS1, DDX42, TOMM70, SON, TMUB2, CWF19L2, ACBD3,
SBF2, TMEM39B, DNAJC27, HEY2, ZNF518B, CCPG1, CIBAR1, DNAJB11, PLEKHM1, TMEM38A, KIF5C, PREPL, BSX, FERMT2, MAGEB4, RUFY2, AGTPBP1, RNF113A, SVIP, ZNF233, FRMD5, MRPL1, PRKD3, MED16, STARD13,
PELI3, PPP1CC, SPAG5, HERC3, CCR10, PLEKHA1, LPIN1, PRDM10, FAM222A, GATA6, SORBS1, RSF1, NBEA, ZNF687, BCL2L12, ST6GALNAC6, JSRP1, ANKRD37, LGSN, PDP1, GAD2, WDR83, NPRL3, TRMU, UBE2U,
DENND2C, MRPS18C, GNA12, TBC1D22B, SMYD3, MS4A7, SF1, KLC3, CC2D1B, UBE3D, SHLD1, RNF141, SPOCK1, OBSL1, RNF32, SLBP, NUBP2, RSPO1, TCEAL1, KCTD4, RASGRP4, PTHLH, TMEM176B, DVL1, ZDHHC23,
OVCH1, TOB2, RAB11FIP2, CLIP2, LY75-CD302, DNMT3L, TNS4, DRICH1, ARL14, CWF19L1, ATXN7, CD274, HSDL2-AS1, TSPOAP1, ANKK1, SMARCAD1, SGCZ, SHOC2, CPSF4L, GTSF1, KDELR2, NSUN7, FBXO44, RNF187, GPR4,
GULP1, ECHDC1, CCDC89, NPHS1, PDHA1, TRIM31, FAM180A, EDAR, KIDINS220, STARD4, FYCO1, TAF6L, TIMM44, NOTUM, TIGD3, RRN3, GLT8D1, POC1B, GPATCH8, UBR4, STK3, LARP1, ENDOD1, TGFA, GSPT2,
RAB6B, DTX2, ZMYM5, MRPL21, MICAL1, PRMT2, ARSK, OR6B1, PCYOX1, NRSN1, GATAD1, TMBIM1, UNC93A, HKDC1, ERCC5, KCNS2, SP4, MRPS15, TPI1, TYW5, PCYT2, ADORA3, KCNIP1, ZDHHC3, SNX18,
SCO2, POLB, SLC8A1, MRPL55, PAFAH2, MSH6, PCGF1, AGBL4, MGAT4C, CDCA7, ATP7B, METTL16, TYMS, LDB1, SP110, USP7, ZFP57, CEP89, CTNNBL1, ZC3H7A, MPL, CCDC42, KNSTRN, VPS37B, DEPDC1,
VDAC2, RGS11, NEK5, HLA-DQA2, SNRNP48, UTP11, PIGA, PRDX5, RUVBL2, EOGT, DNAJC1, AREG, GIT2, SNORA57, HPSE2, CEP95, CLDN22, RASSF9, CCNG2, TIPARP, MYO1A, ASAH1, PGK2, KLF17, CHCHD6,
DDX60L, UVSSA, NCBP1, TRIM27, ANKRD6, LIN7C, SRRM1, PITPNM2, NIPBL, DNAAF4, MTX1, SPIN2A, SPIN1, TMEM106C, SLIT3, CCDC51, KDM7A, ACTMAP, GLIS3, STK32A, MLPH, ARHGDIG, SDHD, MCL1, ORC5,
METTL27, ZNF350, EID2, BHLHE23, ACTL9, CUL4B, TPD52L3, KRTAP27-1, ZFC3H1, MGAT4D, WWOX, DENND1B, MARCHF7, FTH1, FTMT, C2orf80, PRSS53, TNK1, RFESD, SRSF4, SLC9C2, KLHL29, OGT, PCDH17, PAOX,
USP29, SHC3, LOC102724825, SMN1, CACNA1H, MRPS24, SLC10A7, CCDC171, USP53, OGFOD3, CENPP, IGSF11, MAFF, LOC100996342, IGF2, IQSEC1, TPGS2, RANBP2, CLPB, DCST1, BMPR1A, AGRN, ZNF570, DHX30, SLC29A1,
MON1B, CCDC40, PDZK1IP1, NNT, PPFIA2, IRF7, PEX19, FAABTP, NAV1, ZNF25, SCAPER, ATP1B3, BLOC1S1, SUPV3L1, SKA3, KLHL7, PIK3R4, STX5, ZBTB39, PPHLN1, GM2A, NANP, SNAPC4, CEP55, LRRC4C,
XKR6, CCDC15, HSD17B6, CEP63, CCDC180, SH3BP4, LRRC7, PLK2, CDKL4, TRAK1, DIABLO, SWI5, PGGT1B, SNAPC5, OXA1L, PEX26, MCCC1, NYNRIN, NT5DC2, EIF5A, EML2, AGAP3, LPCAT4, FOXK2, SCYL2,
MIRLET7BHG, SAMD15, BAZ1A, DEPDC7, PPP1R3D, TDRD7, SUSD3, IPMK, LIFR, KIF11, PATL1, POLR1B, CSNK2A1, COLGALT2, NOMO3, WDR26, SLC38A2, BIRC2, PNRC2, ECE2, FRMD1, RALGDS, IGF2BP3, NUDT21, FBXO27,
UXT, MTG2, CFL1, KANSL1L, DPM3, ZNF717, KCNJ5-AS1, TTI1, KLHDC10, LRP5L, HNRNPA3, TBC1D19, FAM3B, MRPL44, MIOS, CAMK4, NRSN2, OBSCN, IRAK1BP1, ZNF276, SPEN, GOT2, DIRAS3, SLC35H1, F5,
MEX3D, ACSL6, TPRA1, ETV4, SURF2, CNOT10, POLR3GL, TBC1D13, MRPS7, ACBD5, MIGA1, BIRC7, LOC102723702, PAQR7, ENPP5, NEDD4, NDUFS3, GTPBP2, IL17RE, SNTA1, ZKSCAN3, ZKSCAN4, SLX4, HELZ, UAP1,
RELB, TIAM1, ZFP42, ARHGAP29, TET2, ZNF333, OR2K2, PGPEP1L, SPRY4, MNAT1, RPS6KA6, ITGA11, IQCK, ENTPD8, ADK, DDHD2, TTLL11, SCUBE2, KIF6, APBA2, TRIM41, XBP1, TMEM67, TUBGCP3, KAZALD1,
SCN11A, CYP26B1, SYDE1, CDH12, NKPD1, HMGA1, KLHL38, HIRIP3, MDH1B, WDR75, ISG20L2, YTHDF2, ZFPM2, HYAL4, CHST10, CNIH1, ATAT1, TRIM35, TMEM263, PLA1A, UNC50, PADI3, ZNF655, AFG1L, LIX1,
MLST8, MCCD1, RNF157, CCDC71, KCNH3, APBB1, FOXC1, SAMSN1, SLC37A1, TSPYL1, ARHGAP11A, KCNJ2, CDON, APLNR, STAT2, MID1IP1, DRC10, VAPB, NPY1R, NLRP10, KLHDC1, CAPN5, PCDHA4, CDC42EP4, PARG,
LOC81691, LANCL1, PDE6D, ZNF502, LINC03040, RPGR, URB2, OSGEPL1, RAB35, TMEM25, CCDC170, KCTD17, ODAD1, FSTL4, CIMAP1D, TDO2, RABL3, C7orf25, SLITRK6, URGCP, TSEN2, PLPP3, MT-CO1, MVK, SPATA24,
RERG, RGS7, MSL3, C1orf216, CNR2, HAND2, ZNF662, ALAS1, CTDSPL2, MIPOL1, CD300A, SAP30, LOC101930059, GATD3, NAPB, DEMA1, ALDH5A1, GLRX2, ANAPC5, MRPS34, HECW2, MRPL47, C17orf58, EXOSC9, CCNI,
LRP12, CHTOP, SLC2A10, PIH1D1, TSPYL5, RINT1, PDSS2, CCDC186, ELMO2, KIF15, FGF19, PDE8B, RARS1, AUH, CACYBP, BMS1, MTUS2, NSUN2, ZNF512B, PNKD, EPHA1, RASGEF1A, PCARE, NUDT7, CCDC13,
ZMPSTE24, LOC148413, C15orf40, CNTLN, DBNL, SLC39A4, ABCD2, RIC8B, GBP3, CYRIB, FUCA1, FNIP2, COX6B1, SIRAL1, STARD9, ARL17B, ARL17A, LRFN3, DPPA2, BTBD8, AFG2B, COL5A3, TXNDC15, ZNF530, BCR,
LOC102725415, LNX2, CPNE8, NOS2, ZFP41, TIGD6, ZNF780A, ZNF780B, CRAT, UHRF2, RNF213, EXOC8, CCL17, ST8SIA6, LOXHD1, GPRASP1, DOCK3, DPP7, ZDHHC9, COG1, TJAP1, APCDD1, LIMK1, PTAR1, PSKH1,
ZNF527, SKA1, KCNA5, NAP1L5, AP1AR, ALPK1, ESRP1, MAPK13, DBT, PLPP4, HYCC1, NME9, MATK, KCND3, NHSL2, PSKH2, DNAJB5, NXPE3, CTXN1, TFB1M, HDGFL3, FAM76A, SREK1, LRRC72, MRPL10,
ST7-OT4, WASF1, ZIC3, PENK, MRPS31, SMARCA5, CHADL, REV3L, CCDC198, STAU2, NDRG1, ZNF322, CRELD2, P3H2, ZNF540, COL10A1, LRRTM3, ALG10, ALG10B, NAA35, WDR31, SENP2, ASCC3, MGA, MIR1-1HG,
TRMO, ZNF248, SCG2, TNFSF13, TNFSF12, TNFSF12-TNFSF13, ARHGAP31, MED27, PPCS, NUDT4, ZNF783, KCNJ16, RORA, CA14, MTIF3, TMPRSS4, EDNRA, OLA1, PIK3C3, BCL10, SRRM5, PGM1, TMEM177, FYB2, PROCA1,
KATNBL1, KRTAP21-3, TBC1D2, SLITRK5, MRPL42, CCDC112, RFC1, SLURP1, PRMT6, ABITRAM, S100PBP, OAS1, KPNA7, DPM2, ITM2A, ZNF157, SF3B6, ARRDC4, ATRNL1, TYSND1, ASB10, ALDH4A1, KLF3, RAC3, GRIK2,
METTL22, ZNF606, PDHB, NCKAP1L, SCNN1B, PGS1, RAP1GDS1, ZAR1L, ZUP1, QRFP, TEX14, DIS3L2, LSM12, RPL23A, PYHIN1, ZNF837, CEP78, MRPL22, GNRH1, CHRNB3, TMX2, ANAPC16, SORCS1, CMC4, LIN9,
SMIM29, TRIM67, SIGLEC7, NR2C2AP, KCNK16, UQCRQ, NREP, VIRMA, FAM186B, FRYL, AZI2, PFDN6, DNAJC19, VASH1, HSPA13, VAPA, SEMA4G, TMEM168, FBXL13, COA6, CRTC1, CCDC9B, GLIPR1, PC, CFAP107,
PAIP2, HCAR3, HCAR2, IL22RA2, C19orf47, NDUFAB1, TCEA2, CDC25C, SLC15A5, RSPH14, ESCO1, EDARADD, NSUN3, FGFR1, MRPL57, DUSP23, TUBA4A, PRSS27, MPRIP, PLXDC2, AARS1, ZFAND2B, THUMPD3, AOC2, CEACAM21,
VRK3, FAM229B, GGA3, GALNT5, LRRN2, FBXO6, GUCY1A1, PODNL1, ADGRE3, IL15, SLC38A11, GLRX, SYDE2, TMEFF2, ERC2, TPT1, PRR7, LRRC2, LMTK1, ATE1, ZNF274, NKAIN4, ULK3, POLD1, RPL28,
ANKZF1, YPEL1, YPEL3, YPEL2, ABCB8, FOXP1, KCNA10, SMPDL3A, IFT122, SMTNL1, TOP1MT, USP6, CATSPERB, IDH3B, CD300LD, PDZRN3, CERT1, PCDH10, UQCC3, NR1D1, FGD4, DHTKD1, ZNF490, SLC38A12, GJB5,
SPATA32, ASB8, HEBP1, POMGNT1, DNAJC5, PLXNB1, ZNF766, CAMK1, AXIN2, PTPMT1, PTPN14, CLCF1, YJU2, SYNE1, KPNA6, SLC7A2, ARSB, GARIN5A, CILP2, SH2D4B, IL1RAP, ZC3H3, CLCN4, SEMA3F, PLSCR5,
VEPH1, NUDCD1, HECTD4, PGAM1, PGAM4, CCDC184, ENOX1, LRRC14, RGS10, GPATCH4, DEPTOR, NPR3, CD163L1, STK11, SLC27A2, CFAP92, FHOD3, IRAK2, ZFYVE16, TFDP1, PLK4, POLR3K, MOGAT3, PAF1, MACROH2A1,
H2AJ, H2AC25, H2AC13, H2AC7, H2AC11, H2AC1, H2AC6, H2AC18, H2AC21, H2AC20, DTD2, GRIP1, IFT81, KCNJ10, ABCF2, ADAD1, ERI3, EPHB3, EOLA1, EOLA2, MACF1, TEKT1, IQCC, DEFB114, HIF1AN,
GALT, NSD2, SEPTIN14, HSD17B14, TESC, ZNF574, RBM23, CPSF7, STX16, RIMBP2, SLC22A7, TDRD1, SLC45A4, ELAC2, RASSF4, BCL9L, MGC34800, SLC8A3, MRTO4, RPL21, FTO, FGF10, YLPM1, SNIP1, ZSWIM8,
ZNF827, CCDC172, SPATA17, SLC5A12, NOP2, CMTM1, ETAA1, ARHGAP32, HCCS, ATP2B3, NOSIP, APBA3, RSPO2, MYH15, IMMP1L, C1orf141, CHD1, HSPA6, SLC52A1, DDX60, PCBP3, DNAH1, NDUFB3, FOXS1, WDPCP,
MRNIP, RUFY3, VPS36, OSGEP, CRBN, FBXL4, RAPGEF6, TSEN15, ATXN7L2, KCTD18, CDC73, LOC388210, VWA5A, METTL8, MIER1, CLDN15, MGAT4A, TOR1A, NDRG3, IPO8, MTHFD1, NPS, MCUB, CDC42BPG, IPO13,
QTGAL, IFI44L, PELI1, PELI2, VPS13C, PUM3, C11orf68, TEX2, PPM1A, INSM2, PTGES3, PPP2R2B, DUSP28, PHYKPL, SYT15, FRMD3, ADCY10, MYCBPAP, DZANK1, VSIG8, POU2AF2, UCHL3, CASP8, TMEM51, PRIMPOL,
PIWIL3, SOX7, MPHOSPH6, SDF2L1, CBX7, LCORL, IGF2BP2-AS1, TM6SF1, OSCP1, ZFP3, SMCO4, ZNFX1, CRYBA2, MAF1, CCDC85C, ZCCHC10, SIGLEC14, ZNF10, REDIC1, ZNF217, NHERF4, SPZ1, BRIX1, CMPK1, ZBTB8B,
GOLGA6L4, ZNF343, GNA13, NUP93, KERA, SUCO, WNT2, PGF, HAND1, NDUFB5, PCDHB8, LTK, GNAL, CHRNA7, MPC1, ZBTB34, AKAP9, FRMD7, NDUFAF6, CHCHD1, NAIP, GOLGA8R, GOLGA8N, MEN1, RPF2,
DGKA, NOMO2, PPP6R1, COQ4, HRNR, KNTC1, MESD, MIA, LYRM4, USP5, MRAS, PTF1A, CCDC47, DMAP1, MOGAT2, ARL8B, ACAD8, MCRS1, PTPRJ, ZNF512, GPSM1, CAPN8, ZNF251, PUM2, TSHR,
TSPYL4, EPN3, KPNA5, SH2D5, PRICKLE2, RRAGA, RRAGB, PROKR1, ARMC6, KLF9, SYNE4, CDC42EP2, ACSS1, TTC23, CENPL, NQO2, ZNF791, ZBTB11, DELE1, AGO2, RSAD2, RBM46, PPP1R2, BAIAP2, MCRIP1,
RALB, SLC9B1, PEBP4, GJB2, USP9X, MT-CYB, NRF1, AP4B1, WDR48, RGS6, GPC3, KCNE5, RBM20, ZNF436-AS1, MICALL2, PPP1R37, SV2B, GJC3, HMGN3, PPP1R21, HOXB3, DCLK3, SLC7A5, PSMD8, FLACC1,
BOLA3, EIF2B3, NAT10, THUMPD2, DERL1, CFAP47
